Transcription factor: DLX2 (distal-less homeobox 2)
Species: Homo sapiens
Database: ChEA3 tissue library, prostate
Content: genes co-expressed with the factor in samples of this tissue

Co-expressed genes (300):
FKBP1B, DYNLT2B, CAMKMT, RP4-800M22.1, INKA1, PDCL3, OR7E91P, CIMIP2C, CXCL3, VAX2, ABCG5, RP11-217O12.1, CLXN, CMTM8, RP11-401N16.2, XXCOS-LUCA11.5, CCDC12, ECEL1, FAM89A, CXCL2, ASPRV1, POMC, SLC9C2, TNFAIP6, SNX25P1,
ADGRF3, HMGB1P31, WDSUB1, ANKRD53, CMC1, TAF1B, SS18L2, COMMD8, UCN, TNN, MED28P3, GJC2, CCL20, CRYBA2, RP11-111H13.1, ZPBP2, MKRN2OS, MGARP, HOXD1, AC125238.3, RP11-348H3.2, NAA80, AXDND1, RAB32, MTND5P25,
AF001550.9, RP11-694I15.7, DDX11L2, RFX8, NR1I2, TULP1, COPS8, FTOP1, GJB6, SUMO1, PIGF, UCN2, MORN2, AC097359.2, NDUFAF4P3, ERFE, RP11-724O16.1, LYG1, HOXD3, SNTG2, PRKRA, FAHD2CP, ERICH2, ZFAND2B, CDK4P1,
TMEM81, MATN3, PJVK, UROC1, ANKRD39, AC093162.5, AP3S1, C1D, PPP1R14C, CLDN14, LGALS7B, CDK15, CITED4, ESPNL, RP11-115L11.1, TMPRSS7, KLHDC8A, TACR1, ITGB1BP1, IL36G, DLX1, COL6A4P2, RP11-543B16.1, LGALS7, CLMB,
DEMA1, AC110299.5, RPS7P10, AC016700.6, MTX2, TXNDC9, BOLA3, UBE2FP1, PRLH, METTL5, RBMXP4, RP11-1E1.2, C2orf76, RPL15P3, RP11-420C9.1, RP4-612B18.3, TNF, RP11-488L18.3, ZCWPW2, CLEC4F, HNRNPKP5, RP11-397E7.4, AC093142.2, CIB4, NUP35,
ENO1P1, CTD-2021K4.1, AL513523.1, AL513523.2, COL6A6, TIMM8AP1, AC140076.1, AC097523.1, VRK2, HMGB1P27, AC006011.4, FEZ1, IGFL3, KRT18P34, C2orf15, TMEM89, RP11-299J3.6, CCDC185, AC011742.3, OXER1, ZMYND10, CCR3, TANK, GCKR, MRPS18AP1,
BBS12, RDH14, CATSPERE, SCG2, CPA2, PRMT8, RPS7P1, RBP2, SMARCE1P6, DUSP10, ZNF670, CASP6, CFAP65, NONOP2, ANAPC10, SPINK8, PFN4, RP11-114H23.3, CFAP96, RP11-1365D11.1, OFCC1, RBM44, ENTPD3, CXCR2P1, CTD-2325A15.3,
SNORC, NCK1, PHLDA2, HUS1B, RP11-379F4.1, CHCHD4, EMX1, LSM6, TRIM61, M1AP, SPINK6, MEMO1, RAB38, RP11-565J7.1, RPSAP26, RP11-40B20.1, RP11-562I5.1, DMRTC2, RP11-107K17.2, EN1, CD207, MTND4P11, RPS27, DPPA2P2, RND3,
NFU1, CYB561D2, XRCC4, HYAL1, MTATP6P13, TPRKB, RP11-80H18.3, WDR54, RPL30P4, ATP5MC1P6, AC007283.4, KCNK2, DYRK3, TMEM198, SLC2A9, GPR55, EFNA1, RPUSD3, AC105402.3, MZT2B, CFAP90, RRAD, GNPAT, RPS3AP6, TMEM37,
ZBTB12BP, SLC6A1, DUSP12, RP11-50D9.4, LCE3D, VN1R20P, RPSAP18, RP11-349N19.2, KIF9, PDCL3P4, DNAJC19P5, NHEJ1, NXPH2, ATP5MC1P3, KCNK12, PYCARD, CHST13, RP11-565P22.6, METAP1D, SLC10A4, UBE2E3, KRT8P15, HOXD4, GPR75-ASB3, RP11-366M4.11,
CAMK2N2, LSM3, PROC, MCEE, NEK11, C1GALT1C1L, RPSAP19, AC009133.22, RP11-466G12.2, SERPINB5, RPSAP70, PRSS42P, CROCC2, RMDN2, CA2, MTND4P23, TTC32, BRK1, EREG, MARCHF7, FCF1P2, IL1A, RP11-95M15.2, ZNF860, RNF7,
NRADDP, CHCHD6, BEST2, ARHGEF33, G0S2, RP11-29H23.6, SNRNP27, MTCO1P17, CHCHD2P5, THOC7, IL1RN, SNX7, NPPC, AC006461.2, MTCO1P21, SPATA31H1, BOLA2P2, DUSP5P1, TNFAIP8, FAM177B, PMS1, OSTC, CTA-215D11.4, CTD-2248H3.1, RPL23AP24
